# GOCC_INTRACILIARY_TRANSPORT_PARTICLE_A

Organism: Mus musculus
Source: MSigDB 2026.2.Mm, GO cellular component

intraciliary transport particle A

Members (21):
Wdr19, Ift27, Cluap1, Ift25, Ift43, Ift80, Ift52, Ift56, Ift172, Ift46, Ift22, Ift74, Ift140, Ift81, Traf3ip1, Ift122, Ttc21a, Wdr35, Ttc21b, Ift57, Ift20

Exact source: GO:0030991
